ABC-type glutathione S-conjugate transporter activity
Caenorhabditis elegans, Gene Ontology annotations

Catalysis of the reaction: an S-substituted glutathione(in) + ATP + H2O = an S-substituted glutathione(out) + ADP + phosphate + H+.

Identifier: GO:0015431
Synonyms: ATP-dependent glutathione S-conjugate export pump; GS-X pump; MRP1/GS-X pump
Parent terms: is a ABC-type transporter activity; is a sulfur compound transmembrane transporter activity
Aspect: molecular function
Evidence codes: IEA electronic annotation

Genes annotated directly (2):
- mrp-1 (ABC-type glutathione-S-conjugate transporter): enables, IEA
- mrp-2 (ABC-type glutathione-S-conjugate transporter): enables, IEA
